mRNA destabilization
Macaca mulatta, Gene Ontology annotations

Any process that decreases the stability of an mRNA molecule, making it more vulnerable to degradative processes. Messenger RNA is the intermediate molecule between DNA and protein. It includes UTR and coding sequences. It does not contain introns.

Identifier: GO:0061157
Parent terms: is a negative regulation of gene expression; is a regulation of mRNA stability; is a RNA destabilization; is a positive regulation of mRNA catabolic process
Child terms with annotated genes: nuclear-transcribed mRNA catabolic process, deadenylation-dependent decay (27); miRNA-mediated gene silencing by mRNA destabilization (5); 3'-UTR-mediated mRNA destabilization (21); polyadenylation-dependent mRNA catabolic process (1); siRNA-mediated gene silencing by mRNA destabilization (1); piRNA-mediated gene silencing by mRNA destabilization (3); transposable element silencing by mRNA destabilization (4); polyuridylation-dependent mRNA catabolic process (4)
Aspect: biological process
Evidence codes: IBA biological aspect of ancestor; IEA electronic annotation

Genes annotated directly (3):
- YTHDF1 (YTH N6-methyladenosine RNA binding protein F1): involved in, IEA; IBA
- YTHDF3 (YTH N6-methyladenosine RNA binding protein F3): involved in, IEA; IBA
- ALKBH5 (alkB homolog 5, RNA demethylase): involved in, IEA; IBA

Genes annotated directly: involved in, IEA (12):
- FTO (FTO alpha-ketoglutarate dependent dioxygenase)
- FXR1 (FMR1 autosomal homolog 1)
- GIGYF2 (GRB10 interacting GYF protein 2)
- METTL14 (methyltransferase 14, N6-adenosine-methyltransferase non-catalytic subunit)
- METTL16 (methyltransferase 16, RNA N6-adenosine)
- NANOS1 (nanos C2HC-type zinc finger 1)
- NANOS2 (nanos C2HC-type zinc finger 2)
- NANOS3 (nanos C2HC-type zinc finger 3)
- PUM1 (pumilio RNA binding family member 1)
- RBM24 (RNA binding motif protein 24)
- ROCK1 (Rho associated coiled-coil containing protein kinase 1)
- YTHDF2 (YTH N6-methyladenosine RNA binding protein F2)

Further genes annotated to more specific terms (51):
- AGO2 (argonaute RISC catalytic component 2)
- CNOT1 (CCR4-NOT transcription complex subunit 1)
- CNOT2 (CCR4-NOT transcription complex subunit 2)
- CNOT3 (CCR4-NOT transcription complex subunit 3)
- CNOT4 (CCR4-NOT transcription complex subunit 4)
- CNOT6 (CCR4-NOT transcription complex subunit 6)
- CNOT7 (CCR4-NOT transcription complex subunit 7)
- CNOT8 (CCR4-NOT transcription complex subunit 8)
- CPEB3 (cytoplasmic polyadenylation element binding protein 3)
- DCP1A (decapping mRNA 1A)
- DCP1B (decapping mRNA 1B)
- DCP2 (decapping mRNA 2)
- DCPS (decapping enzyme, scavenger)
- DHX36 (DEAH-box helicase 36)
- DIS3L2 (DIS3 like 3'-5' exoribonuclease 2)
- DND1 (DND microRNA-mediated repression inhibitor 1)
- GTSF1 (gametocyte specific factor 1)
- KHNYN (KH and NYN domain containing)
- MOV10 (Mov10 RNA helicase)
- NOCT (nocturnin)
- NYNRIN (NYN domain and retroviral integrase containing)
- PABPN1L (PABPN1 like, cytoplasmic)
- PAN2 (poly(A) specific ribonuclease subunit PAN2)
- PAN3 (poly(A) specific ribonuclease subunit PAN3)
- PARN (poly(A)-specific ribonuclease)
- PATL1 (PAT1 homolog 1, processing body mRNA decay factor)
- PATL2 (PAT1 homolog 2)
- PDE12 (phosphodiesterase 12)
- PIWIL1 (piwi like RNA-mediated gene silencing 1)
- PIWIL2 (piwi like RNA-mediated gene silencing 2)
- PLEKHN1 (pleckstrin homology domain containing N1)
- PNLDC1 (PARN like ribonuclease domain containing exonuclease 1)
- PNPT1 (polyribonucleotide nucleotidyltransferase 1)
- PUM2 (pumilio RNA binding family member 2)
- RC3H1 (ring finger and CCCH-type domains 1)
- RC3H2 (ring finger and CCCH-type domains 2)
- SAMD4A (sterile alpha motif domain containing 4A)
- SAMD4B (sterile alpha motif domain containing 4B)
- TARDBP (TAR DNA binding protein)
- TRIM71 (tripartite motif containing 71)
- TUT1 (terminal uridylyl transferase 1, U6 snRNA-specific)
- TUT4 (terminal uridylyl transferase 4)
- TUT7 (terminal uridylyl transferase 7)
- UPF1 (UPF1 RNA helicase and ATPase)
- ZC3H12A (zinc finger CCCH-type containing 12A)
- ZC3H12B (zinc finger CCCH-type containing 12B)
- ZC3H12C (zinc finger CCCH-type containing 12C)
- ZC3H12D (zinc finger CCCH-type containing 12D)
- ZFP36 (ZFP36 ring finger protein)
- ZFP36L1 (ZFP36 ring finger protein like 1)
- ZFP36L2 (ZFP36 ring finger protein like 2)
